# GO0050661 nadp binding

Organism: Mus musculus
Source: miEAA, miRWalk GO mature

microRNAs (8):
mmu-let-7b-5p mmu-miR-124-3p mmu-miR-146a-5p mmu-miR-26a-5p mmu-miR-324-3p mmu-miR-340-5p mmu-miR-362-5p mmu-miR-9-5p
